# P-body assembly

Organism: Aspergillus nidulans FGSC A4
Source: Gene Ontology annotations
Aspect: biological process
Evidence codes: IBA biological aspect of ancestor; IEA electronic annotation; IMP mutant phenotype

The aggregation, arrangement and bonding together of proteins and RNA molecules to form a cytoplasmic mRNA processing body.

Genes annotated directly (6):
- LSM4: involved in, IBA; IEA
- ANIA_07628 (CCR4-NOT core DEDD family RNase subunit POP2): involved in, IMP PMID:20233300
- ANIA_02751 (protein pat1): involved in, IBA
- ANIA_01055 (putative G2/M phase checkpoint control protein Sum2): involved in, IBA
- dhh1 (DExD/H-box ATP-dependent RNA helicase DHH1): involved in, IBA
- ANIA_06893 (mRNA decapping enhancer EDC3): involved in, IBA | acts upstream of or within, IMP PMID:20233300

Identifier: GO:0033962
Synonyms: cytoplasmic mRNA processing body assembly; P body assembly
Parent terms: is a membraneless organelle assembly
